# Norrie disease

Organism: Homo sapiens
Source: Enrichr library Rare Diseases AutoRIF Gene Lists
Set type: genes associated with a disease
Resource: https://amp.pharm.mssm.edu/geneshot/

Genes (120):
- ADM (adrenomedullin)
- AGTRAP (angiotensin II receptor associated protein)
- APOD (apolipoprotein D)
- ARHGEF1 (Rho guanine nucleotide exchange factor 1)
- BMP4 (bone morphogenetic protein 4)
- CACNA1D (calcium voltage-gated channel subunit alpha1 D)
- CASK (calcium/calmodulin dependent serine protein kinase)
- CAST (calpastatin)
- CCN1 (cellular communication network factor 1)
- CCN4 (cellular communication network factor 4)
- CCN5 (cellular communication network factor 5)
- CCN6 (cellular communication network factor 6)
- CD34 (CD34 molecule)
- CD68 (CD68 molecule)
- CDH23 (cadherin related 23)
- CEBPA (CCAAT enhancer binding protein alpha)
- CER1 (cerberus 1, DAN family BMP antagonist)
- CHAT (choline O-acetyltransferase)
- CHM (CHM Rab escort protein)
- CIB2 (calcium and integrin binding family member 2)
- CLPP (caseinolytic mitochondrial matrix peptidase proteolytic subunit)
- CLRN1 (clarin 1)
- COL4A3 (collagen type IV alpha 3 chain)
- COL9A1 (collagen type IX alpha 1 chain)
- CTC1 (CST telomere replication complex component 1)
- CXCL1 (C-X-C motif chemokine ligand 1)
- CXCL5 (C-X-C motif chemokine ligand 5)
- CXCL6 (C-X-C motif chemokine ligand 6)
- CYBB (cytochrome b-245 beta chain)
- CYP11A1 (cytochrome P450 family 11 subfamily A member 1)
- DAND5 (DAN domain BMP antagonist family member 5)
- EDN3 (endothelin 3)
- EFHC2 (EF-hand domain containing 2)
- EFNB1 (ephrin B1)
- EFNB2 (ephrin B2)
- ELK1 (ETS transcription factor ELK1)
- ELK4 (ETS transcription factor ELK4)
- EPHB4 (EPH receptor B4)
- ERG (ETS transcription factor ERG)
- FOXA2 (forkhead box A2)
- FZD1 (frizzled class receptor 1)
- FZD4 (frizzled class receptor 4)
- FZD6 (frizzled class receptor 6)
- GAK (cyclin G associated kinase)
- GAL (galanin and GMAP prepropeptide)
- GFAP (glial fibrillary acidic protein)
- GLI2 (GLI family zinc finger 2)
- GREM1 (gremlin 1, DAN family BMP antagonist)
- GREM2 (gremlin 2, DAN family BMP antagonist)
- HARS2 (histidyl-tRNA synthetase 2, mitochondrial)
- HIF1A (hypoxia inducible factor 1 subunit alpha)
- HPRT1 (hypoxanthine phosphoribosyltransferase 1)
- HSD17B4 (hydroxysteroid 17-beta dehydrogenase 4)
- LARS2 (leucyl-tRNA synthetase 2, mitochondrial)
- LGR4 (leucine rich repeat containing G protein-coupled receptor 4)
- LGR5 (leucine rich repeat containing G protein-coupled receptor 5)
- LHCGR (luteinizing hormone/choriogonadotropin receptor)
- LMO2 (LIM domain only 2)
- LRP5 (LDL receptor related protein 5)
- LRP6 (LDL receptor related protein 6)
- MAOA (monoamine oxidase A)
- MAOB (monoamine oxidase B)
- MOS (MOS proto-oncogene, serine/threonine kinase)
- MPG (N-methylpurine DNA glycosylase)
- MRTFA (myocardin related transcription factor A)
- MUC2 (mucin 2, oligomeric mucus/gel-forming)
- MUC5AC (mucin 5AC, oligomeric mucus/gel-forming)
- MUC5B (mucin 5B, oligomeric mucus/gel-forming)
- MUC6 (mucin 6, oligomeric mucus/gel-forming (gene/pseudogene))
- NBL1 (NBL1, DAN family BMP antagonist)
- NDP (norrin cystine knot growth factor NDP)
- NMS (neuromedin S)
- NODAL (nodal growth differentiation factor)
- NOTCH1 (notch receptor 1)
- NRP1 (neuropilin 1)
- OAT (ornithine aminotransferase)
- OTC (ornithine transcarbamylase)
- PCDH15 (protocadherin related 15)
- PCNA (proliferating cell nuclear antigen)
- PDE6C (phosphodiesterase 6C)
- PGD (phosphogluconate dehydrogenase)
- PLVAP (plasmalemma vesicle associated protein)
- POLE (DNA polymerase epsilon, catalytic subunit)
- POLR1C (RNA polymerase I and III subunit C)
- POLR1D (RNA polymerase I and III subunit D)
- POU2F1 (POU class 2 homeobox 1)
- POU3F4 (POU class 3 homeobox 4)
- PRLR (prolactin receptor)
- PRPH (peripherin)
- RHO (rhodopsin)
- RIOX2 (ribosomal oxygenase 2)
- ROM1 (retinal outer segment membrane protein 1)
- RP2 (RP2 activator of ARL3 GTPase)
- RPE (ribulose-5-phosphate-3-epimerase)
- RYK (receptor like tyrosine kinase)
- SCAI (suppressor of cancer cell invasion)
- SEMA3E (semaphorin 3E)
- SFRP4 (secreted frizzled related protein 4)
- SLC38A5 (solute carrier family 38 member 5)
- SNAI2 (snail family transcriptional repressor 2)
- SRF (serum response factor)
- SRI (sorcin)
- TERT (telomerase reverse transcriptase)
- TGFB2 (transforming growth factor beta 2)
- THY1 (Thy-1 cell surface antigen)
- TIE1 (tyrosine kinase with immunoglobulin like and EGF like domains 1)
- TSPAN12 (tetraspanin 12)
- USH1C (USH1 protein network component harmonin)
- USH2A (usherin)
- VCAN (versican)
- VEGFA (vascular endothelial growth factor A)
- VEGFC (vascular endothelial growth factor C)
- VWF (von Willebrand factor)
- WFS1 (wolframin ER transmembrane glycoprotein)
- WHRN (whirlin)
- WNT11 (Wnt family member 11)
- WNT4 (Wnt family member 4)
- WNT7A (Wnt family member 7A)
- WNT7B (Wnt family member 7B)
- XG (Xg glycoprotein (Xg blood group))
